# SW 780

Organism: Homo sapiens
Source: Harmonizome dataset Klijn et al., Nat. Biotechnol., 2015 Cell Line Gene Expression Profiles
Set type: cell line
Association: gene-cell line associations by differential expression of gene across cell lines
Measurement: gene expression by RNA-seq

disease: transitional cell carcinoma (Cell Line Ontology, CLO_0009199)

High expression (541):
GDPD3 CYP4V2 GRHL3 SNX31 ZNF813 ZNF576 BCAT2 TPM3P9 PHLDB3 HSPBP1 LOC732360 TDG PRRG2 PPP1R37 GINS1 CRYBG2 GALNT1 GSTM1 SAMD15 PSMC1 UPK2 EDARADD MIR632 SRC CYSRT1
C19orf47 UQCRFS1 CROT BPGM GRWD1 MAST4 KCNN4 TAF15 ACOX1 BLCAP TNFAIP2 ZNF761 CTSH LOC729162 KRT7 ENTPD3 ENTPD3-AS1 LOC100130547 EMC9 DDB2 PACSIN3 CLPTM1 CPNE1 KPTN GJD3
MBOAT7 PSCA SLC16A5 PRPF31 SAMD9 EIF5AL1 S100A2 PSME2 PSENEN XRCC1 OPA3 ADGRF3 ITGAE MIR4442 TNFRSF21 TINAGL1 B4GALT4 TFPT FER1L4 SERTAD1 SERINC2 ZNF219 RHOBTB2 PLXNA2 NOSIP
CYP3A7 SPA17 LYPD3 COQ8B TSEN34 FOXC1 TRIM16 BCL2L12 ANKRD65 ACTN4 ZSWIM9 FMR1-AS1 HNRNPUL1 TMEM40 ARHGAP35 ZC3H4 ALDH16A1 JOSD2 FGD3 ELF4 SEPTIN8 PTGES TM7SF3 PLCXD2 ZNF584
ERI1 GLTP TRIM28 CENPBD2P GSTM4 TMC7 AKT2 INO80C AQP3 GPR75 RPS19 PPL DTX4 FBL NECTIN1 IFT25 FXYD3 ITPKC CAMK2G LRRC46 SAE1 PROM2 TRAPPC2B POLR1G C1QTNF6
ARHGDIB ZDHHC3 RBM42 TMX2-CTNND1 PRMT1 ZNF649 MAOA ZNF488 PSMD8 TCTN2 NAA50 AJUBA MIR4690 EIF6 PSMD11 PPP5C PSMC3 TSLIG3C IVD EPAS1 POP4 PRKD2 PRXL2A SMIM5 TP53TG1
PTGER4 TIGD2 CALM3 TRIAP1 ZNF264 TP53TG5 BAD DIPK2A FITM2 MUC20 MYH14 SKIL SELENOW LGALS8-AS1 ACER2 NNAT FCF1 ZNF207 BTBD7 ZFP36L2 ZNF547 RAET1G LOC341056 UNC13D ZNF175
FAM174B CCDC120 EPB41L1 PSMC4 PRICKLE4 CAPN1 RXRA HIGD1A MROH8 EI24 SCCPDH MTA2 MRPS12 PARD6G TINCR RCC1L GCOM1 MIR1281 LIG1 DDX60L ZNF324B SH2D4A CTNND1 ORMDL2 NAGK
ARHGAP23 CDC6 KIF28P SNORD88C FDXR IFT52 BLOC1S2 SLC22A20P ZFHX3 ZNF619 U2AF2 NDFIP2 TLCD2 ILRUN IRF3 RPRD1B PHLDA3 TNFRSF10C YWHAB CSE1L LOC283922 ESF1 MICAL2 RAB5IF YIF1B
GATA3 PSMA4 PSMA7 CMYA5 CTNNBL1 FIZ1 KCTD11 DENND2D GSK3A RBM12 HNRNPUL2-BSCL2 PSMD2 MMRN2 PLIN4 CDAN1 IER5 MANBAL PIK3C2B RAPSN VASP CCDC142 ANXA9 RUVBL2 MIR3661 CYB561D1
OGFR ABCG2 IKZF2 SOWAHC NFKBIB C11ORF48 ABHD15 TMEM256-PLSCR3 MRPL39 PSMA6 PLAAT3 SYTL4 LRP11 MIR3614 MORN2 PSME3 ABAT YWHAE MKRN2OS NRG4 R3HCC1 CLTB PGCKA1 DHRS4 PSMB6
SMG1P1 THEM6 ENTPD7 PSMB2 CAPG GID8 PLSCR3 SHKBP1 STRA13 CHAD TRIM62 MACROH2A1 SLC9A1 EVPL TGIF2-RAB5IF SAMD9L INAFM2 NUDT19 LIPA DLEU2 PLCD3 TBL3 ZNF704 CDKL5 USP31
CRCP PSMC6 LRFN3 BRI3BP BLOC1S3 EIF4H APOL6 JUP ETV7 SOX15 KANSL1-AS1 MIR3655 GARIN5A MYCL LOC401010 RMDN3 MECOM MIR3176 CRYL1 OSCP1 SP6 PRSS27 U2AF1 DDX46 NLRP9
BAK1 LOC100506499 EIF5A DUSP11 HAUS5 GPI IRAK2 ITSN2 CYB5R1 ETFB PDCD5 SNRNP25 COX7A1 GNRH2 ESRP2 MIR4461 BICRA FAAP24 HNRNPUL2 EFCAB11 SIK1 PPIL6 POLR2I TMPO-AS1 MIR4720
PCNA-AS1 MKNK1 ZBTB45 MOB3C RARG TNFRSF10A STEEP1 NHSL3 SACK1D MRM1 SCO1 ZNF573 DYNLL2 PTPN13 COX14 IFT43 PTOV1-AS1 ELOVL1 CCAR2 SMIM12 MED25 DNAAF4 CCDC157 AURKC SLC12A6
PPP1R13L SFXN1 RNA28S5 DDX3X ALG1L1P ACAA1 ARPC2 IRF1 JUNB NDUFC2 TMTC3 SIRPB2 SCAF1 ZNF784 SDC1 TMEM184A COL7A1 MOB1A FDX1 CFAP57 TOMM40 SSH3 ADIRF DDRGK1 CCDC97
FABP5 MGAT1 TMEM11 ALKBH6 LRRC69 SNRPD2 CMTM6 TMEM102 SNORD88B LEMD2 ZNF574 RDX NDUFAF5 GCLM TEX261 OSBP2 ST3GAL4 C19orf33 MIR4754 NDUFC2-KCTD14 PLB1 NORAD TOR3A TRADD CHMP4A
MUL1 CDCA4 MYEOV PEPD AATF LOC100129518 LOC100506804 EIF3IP1 ANXA2P2 TVP23C GTF2B C6orf47 CCDC61 WIPF2 PPP2R1A TCHP ROMO1 SARS2 MTG2 GAN PWWP2B DPY19L4 NRAV AP2S1 KRTCAP3
PDGFA UCHL3 FBXO22 EIF3K AAK1 JPT1 RAET1E-AS1 RTKN2 TTYH1 ADIRF-AS1 DCTPP1 PCED1B SFN RHBDL2 ZNF749 CFAP69 PYGL RDM1 SNRPA1 CEP170B TMOD3 TMBIM1 PDLIM1 RADX ZNF552
POU5F1 ZNF787 GOT2 TTC5 SIRT2 DMAC2 CLDN4 EXOC6B EPHA2 PRDX1 PLEKHA2 TMT1A BAX CFAP206 LOC389906 PRR12 RAPGEFL1 FBLN1 TSPAN14 PCLAF DGKH UNC119B VILL DMWD GSS
AKR1B1 LOC100132287 FOXRED1 RNF121 MYH7B PHPT1 CLMB ZNF205-AS1 RPSA TMEM51 PSME1 SMPD2 LITATS1 LPAR5 KLF5 TMEM64 MIR3682 TUBA1B MARVELD2 VPS29 DTX2P1-UPK3BP1-PMS2P11 KDM6A LOC728024 PSMA5 COA8
RFC2 CEBPA ALDH1A3 SLC1A5 MOCOS KRT10 OVOL3 LOC100507656 PPP1R12B RAP2B PIGU TSPAN6 SPTLC1 EPS8L2 MRPL57 MICOS10

Low expression (528):
NAA80, HYAL3, C3orf18, IFT38, TMEM115, SEMA3F-AS1, RBM5, RASSF1, IFRD2, LSMEM2, TUSC2, GNAI2, RABGAP1, RBM6, OSTF1, DSTN, HYAL2, PPM1M, THAP9, ABHD14A, UCN, RRBP1, HELQ, NLRC3, TMPRSS5,
HNRNPDL, RB1CC1, ABHD14B, MIR3198-2, TBXAS1, GNRHR, MXI1, KDM3A, LAGE3P1, EBLN3P, CBX5, ZCCHC7, CUL3, DCP1B, SLF2, IGDCC4, SOX12, CNTLN, EIF5A2, AXIN2, UAP1L1, B3GAT3, THAP9-AS1, TMEM131L, MPV17,
WDR90, METTL15, LOC339666, NREP, CCDC74A, TTC17, KLHL9, AKAP8L, LOC100132352, SEC31A, SEMA3F, ABRAXAS1, LIN54, PDCD4-AS1, SETD6, LOC728613, CACNA1A, UBE2R2, ZNF532, ARHGAP24, HPX, ABCA1, LAMB2P1, LOC730098, FTCDNL1,
LOC646999, DUSP2, AGAP6, PDCD4, BBIP1, ARHGEF9, HBP1, ZNF627, CCDC107, STARD4-AS1, TOPORS, C6orf52, AS3MT, CLIC4, GFOD3P, KLF13, ASTN2, MEF2B, PLEKHG4, ALMS1P1, JUND, OLMALINC, UFM1, POPDC2, ANO8,
CREB5, CASS4, JMJD1C, MKLN1, H2BC15, AQP1, LOC100506639, APC2, DHPS, FAM24B-CUZD1, POLR2J3, UPK3BL1, ZKSCAN5, CERK, TIMM10B, DDX50, FOXN2, ENOPH1, ZNF425, BRD4, USP13, PNRC1, ZNF277, JADE1, COPS7B,
PJVK, SHOC2, PAK1, LDHC, LOC100506679, NCR3LG1, ATOSB, SLC26A4, ALDH7A1, PHF21A, NINL, SETD2, COPB1, E2F5, PTDSS2, C11orf58, MIR1226, STARD4, RGS11, NIPSNAP3B, TMED5, TMEM219, ANXA2R, UBE2E2, TRAF6,
ACOX2, CRPPA, ZKSCAN1, CCNB3, DCAF6, LOC100506124, SPIN2A, PARP6, NFX1, ODAD1, SSC4D, MIR4680, BRD10, GSN, PIK3C2A, TENT5B, RTN4RL2, REEP2, AP2A2, FCER1G, DEAF1, BCL6B, NPPA, THAP5, KIF5B,
ZDHHC1, CA12, SETX, IQGAP2, DZIP3, H2AC15, SERPINI1, LTBP4, KAT6B, OSGEPL1, ZBTB5, TRPS1, C1QTNF9B, BST1, MRPS18C, PPFIA4, MTAP, SCD, NRSN2, SIRT1, GBA2, PTP4A3, TTYH2, LIN7C, MICAL3,
ATXN7, GSTO2, RPLP0P2, SH2D3C, SERPINB1, LOC399815, WAPL, FKBP10, CHM, USP4, QRICH1, PDCD11, ACE, YEATS2, MINPP1, PDE4C, ARHGEF39, H2BC5, UBAP2, SNAPC3, CDKN1C, STOM, DNAJB9, CRAT, LINC00342,
MT-TL1, UNC5CL, FBXO10, PDHX, PLD6, FSD1L, CFAP43, P2RY11, RASA4CP, PAQR8, FP6628, ARL14EP, CCDC162P, IFITM2, SECTM1, ZC3H6, CREB3L1, MIR630, COG5, AKAP3, COPS4, GNG7, SHLD2, NR1D1, MTFR1L,
LOC100653247, ZNF438, ZSWIM8-AS1, GPR35, TBC1D4, RASGRP3, STIM1, ARR3, ATF2, POLR2J2, PNPLA7, HAUS6, HHEX, YPEL1, LRIG1, TSPAN18, CLTA, KIF18A, CNOT4, SMAD9, ICAM5, DOCK4, DOC2A, LOC100288637, B3GNT7,
NMB, PSIP1, GAA, ARHGAP9, UBAP2L, RNF125, INSIG1, SNAI1, COQ2, PALS2, OPLAH, MESP1, SLC25A23, ZEB1-AS1, PTPN23, TTLL1, CNNM2, TAF10, PSAT1, DCAF10, ADAMTS13, PARVB, MELTF, PLA2G6, ZDHHC11B,
LINC-PINT, POLR3A, NICN1, NUDT6, FLJ42351, CEP170, PHACTR1, SMO, CBLL1, ZCWPW2, SAMD1, TMSB10, PPIL3, DCHS1, FBXO2, CD37, GLT8D1, LOC100506379, PALD1, KDM7A, PLCD4, LCORL, CHMP5, DENND5B, NEK1,
TPP1, SBF2-AS1, CHD5, CD320, KLHL24, CA11, CACNB4, ATP13A1, HS1BP3, STX1B, SEC31B, ATP6V1E2, PCSK4, GPX4, PCBP4, LSM8, CELF5, APIP, HPS5, MEF2D, ZEB1, DBN1, RBM33, DIXDC1, POLR3GL,
SIRT4, TANK, IPO7, ALDH2, KCNJ5-AS1, KLF11, KCNJ13, IL11RA, DALRD3, KCTD6, PIP4K2A, CA13, ZNF414, NFIC, PHOX2A, DNAH1, PLCH1, SLC9A5, GPR62, PLCB4, ZNF467, HIPK2, LRRC34, NES, FGF2,
NME4, TLN1, LOC100506548, ARHGAP45, LOC100129034, CSTF2T, THNSL1, MIR573, ZMYM3, TLN2, RFX3, RAB6B, MAP1LC3B, TM9SF3, TRMT5, LRFN4, NRBP2, USP19, ZSWIM8, SDHAP3, MGST3, SLC35E1, H2BC12, AGPAT1, MATK,
COLEC11, ARFIP2, HMG20A, TBX1, IDH3G, SMC3, SLC43A1, MAP4, CPEB2, TUBB4A, CCDC102B, SLC35E2A, FAHD2B, SCN1B, API5, HPS4, SMARCAL1, KMT2E, RAB3A, SNAPC2, YY2, CIART, ZNF333, BACH1, DNAJB5,
LRP12, ELOVL5, IFITM1, COL5A3, POLK, PTPN7, CCNI, ZBED8L, P4HA1, ILK, BRSK1, ZNF320, TSC22D1, MAP2K2, USP20, TMEM106A, NUP98, ACOT2, CD72, SLC12A8, TCF3, TRIQK, ANXA6, OSBPL8, DYRK4,
SCARF2, TMOD1, ACOT1, SLC26A5, DDC, SERTAD2, CPT1A, NLGN3, MDC1, NUCB2, SMNDC1, EIF4A2, AK4, MMP24, GPCPD1, P3H4, BCL2A1, GBA1LP, TLK1, CCR10, CPNE7, RBM20, SEC24C, RAD23A, SPON2,
ZNF3, STMN3, SDHAF4, FLJ45513, MST1, HNRNPD, CSTF3, KDM4C, ZNF862, RAB37, CFLAR, HHIPL2, LOC100506674, UBXN6, SP3, CUTA, DCUN1D4, TUBB6, HPCAL1, CATSPERE, TMEM65, IP6K2, NAPEPLD, PDHB, RIC1,
USP47, VWA5A, ATP8B3, SLC25A18, RFX5, NISCH, SND1, LRRC37B, ATP6V1G2, TSPYL2, LOC338667, SPDYE3, FLJ22184, MIR3911, BRAF, UHRF2, NMT2, HERC2P10, ZSCAN21, H2BC11, TSG101, TMEM169, SYCE2, STXBP1, RNF32-DT,
CFAP418, KAT14, CTHRC1
